Broad Columella
Homo sapiens, Harmonizome dataset DisGeNET Gene-Phenotype Associations

Increased width of the columella. (Human Phenotype Ontology, HP_0010761)

Link: https://www.disgenet.org/browser/0/1/0/C1851059
Set type: phenotype
Association: gene-phenotype associations curated from genetic association studies
Measurement: genetic association by data aggregation from genome-wide association and other genetic association studies

Genes (10):
- ZSWIM6 (zinc finger SWIM-type containing 6)
- GJA1 (gap junction protein alpha 1)
- CWC27 (CWC27 spliceosome associated cyclophilin)
- EXOSC2 (exosome component 2)
- CKAP2L (cytoskeleton associated protein 2L)
- ATP6V1E1 (ATPase H+ transporting V1 subunit E1)
- HDAC4 (histone deacetylase 4)
- ALX4 (ALX homeobox 4)
- SRCAP (Snf2 related CREBBP activator protein)
- FLI1 (Fli-1 proto-oncogene, ETS transcription factor)
